# endonucleolytic cleavage in ITS1 to separate SSU-rRNA from 5.8S rRNA and LSU-rRNA from tricistronic rRNA transcript (SSU-rRNA, 5.8S rRNA, LSU-rRNA)

Organism: Saccharomyces cerevisiae S288C
Source: Gene Ontology annotations
Aspect: biological process
Evidence codes: IBA biological aspect of ancestor; IDA direct assay; IEA electronic annotation; IGI genetic interaction; IMP mutant phenotype

Endonucleolytic cleavage between the SSU-rRNA and the 5.8S rRNA of an rRNA molecule originally produced as a tricistronic rRNA transcript that contained the Small SubUnit (SSU) rRNA, the 5.8S rRNA, and the Large SubUnit (LSU) rRNA, in that order, from 5' to 3' along the primary transcript.

Genes annotated directly (48):
- SNR17A (ncRNA): involved in, IGI with ETS1-2 PMID:7556076; IGI with ETS1-1 PMID:7556076
- BUD23 (18S rRNA (guanine1575-N7)-methyltransferase): involved in, IMP PMID:18332120
- KRI1 (Kri1p): involved in, IMP PMID:11027267; IBA
- NOP58 (RNA-processing protein NOP58): involved in, IMP PMID:10094313
- ESF2 (RNA-binding ATPase activator ESF2): involved in, IMP PMID:15964808; IBA
- DBP8 (ATP-dependent RNA helicase DBP8): involved in, IMP PMID:11222764
- RRP5 (Rrp5p): involved in, IMP PMID:8896463
- NOP19 (Nop19p): involved in, IMP PMID:21941128
- UTP23 (rRNA-binding ribosome biosynthesis protein UTP23): involved in, IMP PMID:16769905
- KRR1 (ribosome biosynthesis protein KRR1): involved in, IMP PMID:11027267
- SAS10 (rRNA-processing protein SAS10): involved in, IMP PMID:15489292
- ROK1 (RNA-dependent ATPase ROK1): involved in, IMP PMID:9154839
- NOC4 (ribosome biosynthesis protein NOC4): involved in, IMP PMID:15590835
- RPS0B (40S ribosomal protein uS2 RPS0B): involved in, IMP PMID:14627813; IEA
- SNR10 (ncRNA): involved in, IMP PMID:3327689
- UTP18 (Utp18p): involved in, IMP PMID:15590835
- EMG1 (18S rRNA pseudouridine methyltransferase): involved in, IMP PMID:15590835
- RRS1 (ribosome biogenesis protein RRS1): involved in, IMP PMID:10688653; IBA
- DIP2 (snoRNA-binding rRNA-processing protein DIP2): involved in, IMP PMID:15489292
- NOP14 (snoRNA-binding rRNA-processing protein NOP14): involved in, IMP PMID:15489292
- UTP7 (Utp7p): involved in, IMP PMID:15489292; IMP PMID:15590835
- UTP6 (snoRNA-binding rRNA-processing protein UTP6): involved in, IMP PMID:15489292
- UTP10 (snoRNA-binding rRNA-processing protein UTP10): involved in, IMP PMID:17652137
- UTP13 (U3 snoRNA-associated protein UTP13): involved in, IMP PMID:15489292
- POP1 (ribonuclease P/MRP protein subunit POP1): involved in, IBA
- RPS21A (40S ribosomal protein eS21 RPS21A): involved in, IMP PMID:14627813; IBA; IEA
- MPP10 (rRNA-processing protein MPP10): involved in, IMP PMID:9315638
- SNR17B (ncRNA): involved in, IGI with ETS1-2 PMID:7556076; IGI with ETS1-1 PMID:7556076
- TOM1 (E3 ubiquitin-protein ligase TOM1): involved in, IMP PMID:11238398
- RRP9 (ribosomal RNA-processing protein RRP9): involved in, IMP PMID:11105764; IBA
- FCF2 (Fcf2p): involved in, IMP PMID:16762320
- PWP2 (snoRNA-binding rRNA-processing protein PWP2): involved in, IMP PMID:15231838; IMP PMID:15489292; IMP PMID:15590835
- UTP20 (Utp20p): involved in, IMP PMID:15590835; IMP PMID:17652137
- MRD1 (RNA-binding ribosome biosynthesis protein MRD1): involved in, IMP PMID:11884397
- LCP5 (small subunit rRNA maturation protein LCP5): involved in, IMP PMID:9814757
- NOP9 (RNA-binding RNA processing protein NOP9): involved in, IMP PMID:17956976; IBA
- RPS18B (40S ribosomal protein uS13 RPS18B): involved in, IMP PMID:14627813; IEA
- ENP1 (snoRNA-binding rRNA-processing protein ENP1): involved in, IMP PMID:15590835
- PNO1 (Pno1p): involved in, IMP PMID:12736301
- RCL1 (rRNA-processing endoribonuclease): involved in, IMP PMID:10790377; IDA PMID:21849504; IMP PMID:21849504; IBA
- RPS21B (40S ribosomal protein eS21 RPS21B): involved in, IMP PMID:14627813; IBA; IEA
- FCF1 (rRNA-processing protein FCF1): involved in, IMP PMID:16762320; IMP PMID:16769905; IBA
- RPS0A (40S ribosomal protein uS2 RPS0A): involved in, IMP PMID:14627813; IEA
- UTP14 (Utp14p): involved in, IMP PMID:15489292
- LOC1 (Loc1p): involved in, IMP PMID:16871394
- RPS18A (40S ribosomal protein uS13 RPS18A): involved in, IMP PMID:14627813; IEA
- BUD21 (Bud21p): involved in, IMP PMID:15489292
- UTP11 (rRNA-processing protein UTP11): involved in, IMP PMID:15489292

Identifier: GO:0000447
Parent terms: is a endonucleolytic cleavage of tricistronic rRNA transcript (SSU-rRNA, 5.8S rRNA, LSU-rRNA); part of maturation of SSU-rRNA from tricistronic rRNA transcript (SSU-rRNA, 5.8S rRNA, LSU-rRNA); part of maturation of 5.8S rRNA from tricistronic rRNA transcript (SSU-rRNA, 5.8S rRNA, LSU-rRNA)
